PMC11021710__F3
Homo sapiens, Harmonizome dataset PFOCR Pathway Figure Associations 2024

Cell cycle signaling pathway (A) and cellular senescence (B) (Pathway Figure Optical Character Recognition, )

Study: PMC11021710
Link: https://pfocr.wikipathways.org/figures/PMC11021710__F3.html
Set type: pathway
Association: protein-pathway associations extracted from figures in published literature
Measurement: association by literature curation

Genes (81):
- CHEK1 (checkpoint kinase 1)
- FZR1 (fizzy and cell division cycle 20 related 1)
- GATA4 (GATA binding protein 4)
- PRKDC (protein kinase, DNA-activated, catalytic subunit)
- DBF4 (DBF4-CDC7 kinase regulatory subunit)
- TP53 (tumor protein p53)
- SGO1 (shugoshin 1)
- E2F4 (E2F transcription factor 4)
- PLK1 (polo like kinase 1)
- BUB1 (BUB1 mitotic checkpoint serine/threonine kinase)
- GADD45A (growth arrest and DNA damage inducible alpha)
- CCNB1 (cyclin B1)
- SMC3 (structural maintenance of chromosomes 3)
- TGFB1 (transforming growth factor beta 1)
- BUB1B (BUB1 mitotic checkpoint serine/threonine kinase B)
- GSK3B (glycogen synthase kinase 3 beta)
- SKP1 (S-phase kinase associated protein 1)
- CDT1 (chromatin licensing and DNA replication factor 1)
- SMAD2 (SMAD family member 2)
- CCNE1 (cyclin E1)
- RHEB (Ras homolog, mTORC1 binding)
- SMC1A (structural maintenance of chromosomes 1A)
- CDC27 (cell division cycle 27)
- ATR (ATR checkpoint kinase)
- AURKB (aurora kinase B)
- CDC7 (cell division cycle 7)
- MDM2 (MDM2 proto-oncogene)
- CDK1 (cyclin dependent kinase 1)
- TICRR (TOPBP1 interacting checkpoint and replication regulator)
- FOXO3 (forkhead box O3)
- RBL1 (RB transcriptional corepressor like 1)
- WEE1 (WEE1 G2 checkpoint kinase)
- MCM2 (minichromosome maintenance complex component 2)
- CCNH (cyclin H)
- ESCO1 (establishment of sister chromatid cohesion N-acetyltransferase 1)
- MYBL2 (MYB proto-oncogene like 2)
- CDC6 (cell division cycle 6)
- MAU2 (MAU2 sister chromatid cohesion factor)
- PCNA (proliferating cell nuclear antigen)
- CDC45 (cell division cycle 45)
- PPID (peptidylprolyl isomerase D)
- WAPL (WAPL cohesin release factor)
- TFDP1 (transcription factor Dp-1)
- TRIP13 (thyroid hormone receptor interactor 13)
- CDK2 (cyclin dependent kinase 2)
- BUB3 (BUB3 mitotic checkpoint protein)
- FOXO1 (forkhead box O1)
- MYC (MYC proto-oncogene, bHLH transcription factor)
- CDKN2A (cyclin dependent kinase inhibitor 2A)
- YWHAB (tyrosine 3-monooxygenase/tryptophan 5-monooxygenase activation protein beta)
- PPP2CA (protein phosphatase 2 catalytic subunit alpha)
- SMAD4 (SMAD family member 4)
- RAD21 (RAD21 cohesin complex component)
- CCNA2 (cyclin A2)
- RB1 (RB transcriptional corepressor 1)
- HRAS (HRas proto-oncogene, GTPase)
- SFN (stratifin)
- ZBTB17 (zinc finger and BTB domain containing 17)
- BTRC (beta-transducin repeat containing E3 ubiquitin protein ligase)
- E2F1 (E2F transcription factor 1)
- CCND1 (cyclin D1)
- STAG1 (STAG1 cohesin complex component)
- CDK6 (cyclin dependent kinase 6)
- ATM (ATM serine/threonine kinase)
- MTBP (MDM2 binding protein)
- SKP2 (S-phase kinase associated protein 2)
- ESPL1 (extra spindle pole bodies like 1, separase)
- DDX11 (DEAD/H-box helicase 11)
- ATRX (ATRX chromatin remodeler)
- NIPBL (NIPBL cohesin loading factor)
- CDC25A (cell division cycle 25A)
- NDC80 (NDC80 kinetochore complex component)
- KNL1 (kinetochore scaffold 1)
- PTTG1 (PTTG1 regulator of sister chromatid separation, securin)
- MAD2L1 (mitotic arrest deficient 2 like 1)
- ORC1 (origin recognition complex subunit 1)
- ABL1 (ABL proto-oncogene 1, non-receptor tyrosine kinase)
- CDK7 (cyclin dependent kinase 7)
- CDC20 (cell division cycle 20)
- TTK (TTK protein kinase)
- MTOR (mechanistic target of rapamycin kinase)
